Organism: Candida parapsilosis CDC317
Source: Gene Ontology annotations
Aspect: biological process
Evidence codes: IEA electronic annotation

Genes annotated directly (1):
- CPAR2_400830 (putative ubiquitin-protein ligase): acts upstream of or within, IEA

GO term: ubiquitin-dependent protein catabolic process via the N-end rule pathway
The chemical reactions and pathways resulting in the breakdown of a protein or peptide covalently tagged with ubiquitin, via the N-end rule pathway. In the N-end rule pathway, destabilizing N-terminal residues (N-degrons) in substrates are recognized by E3 ligases (N-recognins), whereupon the substrates are linked to ubiquitin and then delivered to the proteasome for degradation.
Identifier: GO:0071596
Synonyms: ubiquitin-dependent protein breakdown via the N-end rule pathway; ubiquitin-dependent protein catabolism via the N-end rule pathway; ubiquitin-dependent protein degradation via the N-end rule pathway
Parent terms: is a proteasome-mediated ubiquitin-dependent protein catabolic process
